Factor: HMGN2 (high mobility group nucleosomal binding domain 2)
Species: Homo sapiens
Database: ChIP-Atlas target genes
Method: ChIP-seq peaks within 1 kb of the transcription start site, averaged over public experiments; at most 1,000 genes are listed

Genes ranked by mean peak score (24):
RTEL1, USP17L5, USP17L30, USP17L29, USP17L28, USP17L27, USP17L26, USP17L25, USP17L24, TRIM37, PARD6B, USP17L15, DCLRE1B, AP4B1, ZNF217, TANC2, VAPB, ATP1A1, NCOA3, PKD1, CT45A10, NTAQ1, SPECC1, SQLE
